microRNA set: Acromegaly
Species: Homo sapiens
Database: miEAA, miRWalk Diseases mature

microRNAs (1):
hsa-miR-1-3p
